# CTD-2524L6.3

Organism: Homo sapiens
Source: miEAA, NPInter mature

microRNAs (3):
hsa-miR-129-5p, hsa-miR-326, hsa-miR-330-3p
